microRNA set: RAP2B
Species: Homo sapiens
Database: miEAA, NPInter mature

microRNAs (32):
hsa-miR-1252-5p, hsa-miR-125a-3p, hsa-miR-1264, hsa-miR-1827, hsa-miR-194-5p, hsa-miR-205-3p, hsa-miR-205-5p, hsa-miR-218-2-3p, hsa-miR-22-3p, hsa-miR-27a-3p, hsa-miR-27b-3p, hsa-miR-3065-3p, hsa-miR-3121-3p, hsa-miR-3143, hsa-miR-3148, hsa-miR-324-3p, hsa-miR-331-3p, hsa-miR-378a-5p, hsa-miR-4270, hsa-miR-499a-3p, hsa-miR-508-3p, hsa-miR-520d-3p, hsa-miR-524-3p, hsa-miR-543, hsa-miR-548d-3p,
hsa-miR-548e-3p, hsa-miR-548f-3p, hsa-miR-603, hsa-miR-607, hsa-miR-708-3p, hsa-miR-888-3p, hsa-miR-890
